Compound: PD139440
Species: Homo sapiens
Database: Probes & Drugs

Targets (4):
- MGLL (monoglyceride lipase): cellular pActivity 6.46
- FAAH (fatty acid amide hydrolase): covalent; biochemical pActivity 7.17
- TRPV1 (transient receptor potential cation channel subfamily V member 1): cellular pActivity 5.44
- TRPA1 (transient receptor potential cation channel subfamily A member 1): cellular pActivity 5.05
